GO0060021 palate development
Homo sapiens, miEAA, miRWalk GO mature

microRNAs (119):
- hsa-let-7a-5p
- hsa-let-7b-5p
- hsa-let-7c
- hsa-let-7c-5p
- hsa-let-7d-5p
- hsa-let-7e-5p
- hsa-let-7f-5p
- hsa-miR-1-3p
- hsa-miR-100-5p
- hsa-miR-101-3p
- hsa-miR-103a-3p
- hsa-miR-106a-5p
- hsa-miR-106b-5p
- hsa-miR-107
- hsa-miR-10a-5p
- hsa-miR-10b-5p
- hsa-miR-1226-3p
- hsa-miR-124-3p
- hsa-miR-125b-5p
- hsa-miR-128-3p
- hsa-miR-1301-3p
- hsa-miR-130a-3p
- hsa-miR-130b-3p
- hsa-miR-132-3p
- hsa-miR-133a-3p
- hsa-miR-133b
- hsa-miR-138-5p
- hsa-miR-140-3p
- hsa-miR-140-5p
- hsa-miR-141-3p
- hsa-miR-142-3p
- hsa-miR-146a-5p
- hsa-miR-148a-3p
- hsa-miR-148b-3p
- hsa-miR-149-5p
- hsa-miR-153-3p
- hsa-miR-155-5p
- hsa-miR-15a-5p
- hsa-miR-16-5p
- hsa-miR-17-5p
- hsa-miR-181a-5p
- hsa-miR-182-5p
- hsa-miR-183-5p
- hsa-miR-186-5p
- hsa-miR-18a-3p
- hsa-miR-18a-5p
- hsa-miR-191-5p
- hsa-miR-192-5p
- hsa-miR-193b-3p
- hsa-miR-194-5p
- hsa-miR-195-5p
- hsa-miR-196a-5p
- hsa-miR-199a-5p
- hsa-miR-19a-3p
- hsa-miR-19b-3p
- hsa-miR-200a-3p
- hsa-miR-200b-3p
- hsa-miR-200c-3p
- hsa-miR-203a-3p
- hsa-miR-204-5p
- hsa-miR-20a-5p
- hsa-miR-21-5p
- hsa-miR-215-5p
- hsa-miR-22-3p
- hsa-miR-221-3p
- hsa-miR-223-3p
- hsa-miR-224-5p
- hsa-miR-25-3p
- hsa-miR-26a-5p
- hsa-miR-26b-5p
- hsa-miR-29a-3p
- hsa-miR-29b-3p
- hsa-miR-301a-3p
- hsa-miR-302b-3p
- hsa-miR-30a-5p
- hsa-mir-31
- hsa-miR-31-3p
- hsa-miR-31-5p
- hsa-miR-32-5p
- hsa-miR-320a-3p
- hsa-miR-320b
- hsa-miR-324-3p
- hsa-miR-324-5p
- hsa-miR-328-3p
- hsa-miR-335-5p
- hsa-miR-340-5p
- hsa-miR-346
- hsa-miR-34a-5p
- hsa-miR-372-3p
- hsa-miR-373-3p
- hsa-miR-375-3p
- hsa-miR-378a-3p
- hsa-miR-423-5p
- hsa-miR-425-5p
- hsa-miR-454-3p
- hsa-miR-455-3p
- hsa-miR-483-3p
- hsa-miR-484
- hsa-miR-505-5p
- hsa-miR-545-3p
- hsa-miR-590-3p
- hsa-miR-590-5p
- hsa-miR-598-3p
- hsa-miR-615-3p
- hsa-miR-628-3p
- hsa-miR-630
- hsa-miR-652-3p
- hsa-miR-7-5p
- hsa-miR-744-5p
- hsa-miR-769-5p
- hsa-miR-877-3p
- hsa-miR-9-5p
- hsa-miR-92a-3p
- hsa-miR-92b-3p
- hsa-miR-93-5p
- hsa-miR-940
- hsa-miR-96-5p
- hsa-miR-98-5p
- hsa-miR-99a-5p
